Set: formation of animal organ boundary (GO:0010160)
Species: Drosophila melanogaster
Database: FlyEnrichr library GO Biological Process 2018
Set type: genes annotated to a Gene Ontology biological process

Genes (20):
spi mew NetB phyl amos unc-5 B-H2 fra dally H hth rho exd robo2 BthD sli robo1 Scr brk B-H1
